Compound: PHOSPHATIDYLINOSITIDE 3-KINASE INHIBITOR
Species: Homo sapiens
Database: DGIdb

Targets (4):
- CD28 (CD28 molecule): NCI
- PIK3CA (phosphatidylinositol-4,5-bisphosphate 3-kinase catalytic subunit alpha): CIViC
- MAPK1 (mitogen-activated protein kinase 1): NCI
- ADAMTSL4-AS1 (ADAMTSL4 antisense RNA 1): NCI
